# pons maturation

Organism: Rattus norvegicus
Source: Gene Ontology annotations
Aspect: biological process
Evidence codes: ISO sequence orthology

A developmental process, independent of morphogenetic (shape) change, that is required for the pons to attain its fully functional state. The pons lies above the medulla and next to the cerebellum. The pons conveys information about movement from the cerebral hemisphere to the cerebellum.

Genes annotated directly (1):
- Grin1 (glutamate ionotropic receptor NMDA type subunit 1): acts upstream of or within, ISO

Further genes annotated to more specific terms (2):
Cdk5r2, Cdk5r1

Identifier: GO:0021586
Parent terms: is a anatomical structure maturation; part of pons development; part of hindbrain maturation
Child terms with annotated genes: superior olivary nucleus maturation (2)
